# intronic transcription regulatory region sequence-specific DNA binding

Organism: Rattus norvegicus
Source: Gene Ontology annotations
Aspect: molecular function
Evidence codes: IDA direct assay; IEA electronic annotation; ISO sequence orthology; ISS sequence or structural similarity

Binding to an intronic DNA sequence that regulates the transcription of the transcript it is contained within.

Genes annotated directly (4):
- Thra (thyroid hormone receptor alpha): enables, IDA PMID:20368265
- Nkx2-1 (NK2 homeobox 1): enables, ISS; ISO
- Grhl2 (grainyhead-like transcription factor 2): enables, ISO
- Bcl6 (BCL6, transcription repressor): enables, IEA; ISO

Further genes annotated to more specific terms (10):
Ncoa2 Hsf1 Vax1 Smyd3 Tbx1 Rxra Zc3h8 Pou5f1 Hsf2 Vax2

Identifier: GO:0001161
Parent terms: is a transcription cis-regulatory region binding
Child terms with annotated genes: RNA polymerase II intronic transcription regulatory region sequence-specific DNA binding (10)
